Set: Cataract posterior polar 5
Species: Homo sapiens
Database: Enrichr library Rare Diseases GeneRIF ARCHS4 Predictions
Set type: genes associated with a disease
Resource: https://www.ncbi.nlm.nih.gov/gene/about-generif

Genes (200):
ACO2, ACTN4, ADAM15, AGPAT3, AGT, AKT1, AKT1S1, ALDH4A1, AMBP, ANAPC2, ANKRD52, ANXA11, AP3D1, APH1A, ARFGAP1, ARHGEF10L, ARL8A, ATN1, ATP2A2, ATRN, ATXN7L3, BAG6, BCAR1, BCL2L1, BCL2L2,
BCL9L, BOK, BSG, CAPN1, CAPN2, CAPNS1, CARM1, CD151, CD81, CDC42BPB, CDC42EP1, CENPB, CEP170B, CERS2, CH507-152C13.3, CHPF, CLPTM1, CLTB, CLUH, CPTP, CRAT, CTDNEP1, CUEDC1, DAB2IP, DAG1,
DAPK3, DLST, DNAJB2, DNAJC5, DVL1, DVL3, EIF4G1, EPS8L2, ERF, ESRRA, FAM168B, FGFRL1, FLII, GAA, GALNT2, GANAB, GIPC1, GLUD1, GNA11, GNB1, GNB2, GPC1, GRINA, HDGF, HDLBP,
HNRNPUL2, HSPB8, ILRUN, INF2, INPPL1, INTS1, IRAK1, ISY1-RAB43, ITGA3, KIAA2013, KIF1C, LAMB2, LAMP1, LASP1, LDHD, LGALS3BP, LMNA, LRP5, LRRC59, MAFK, MAOB, MAP4, MAP7D1, MAPKAPK2, MFN2,
MGAT4B, MINK1, MLLT1, MOGS, MPRIP, MTSS2, MYO1C, MYRF, NACC1, NACC2, NCOR2, NDST1, NECTIN2, NELFB, NFE2L1, NHERF2, NIBAN2, NOMO1, NOMO2, NOP9, NUCB1, OGDH, OGFR, P4HB, PACSIN3,
PC, PCYT2, PHC2, PKM, PLCD3, PLEKHM2, PLOD1, PLXNB2, PNPLA6, POR, PPARD, PPP1R12C, PRKACA, PRKCSH, PTPA, PTPN23, PTTG1IP, PVR, PXDC1, PXN, PYGB, RAB11FIP5, RAB35, RAB5C, RAD23B,
RPS6KA4, RRBP1, RTKN, SBF1, SCAF1, SCRIB, SDF4, SEC61A1, SEPTIN9, SERINC2, SH3BP5L, SHB, SHISA4, SLC12A4, SLC16A3, SLC27A4, SLC39A7, SLC4A2, SMG5, SQSTM1, SRC, SUPT6H, SURF4, SYNPO, SZRD1,
TAOK2, TFE3, TINAGL1, TJP2, TM9SF4, TMBIM1, TMEM184B, TMEM259, TMEM63B, TNIP1, TPCN1, TPD52L2, TRIM8, TRIP10, TSPAN9, U2AF2, UPF1, USF2, YKT6, ZBTB47, ZC3H7B, ZCCHC24, ZDHHC5, ZNF358, ZNF865
